immunodeficiency 109
Xenopus tropicalis, Alliance of Genome Resources disease annotations

A primary immunodeficiency disease that is characterized by onset of recurrent sinopulmonary infections in childhood and that has material basis in homozygous mutation in the TNFRSF9 gene on chromosome 1p36.

Identifier: DOID:0061078
Synonyms: IMD109; immunodeficiency-109 with EBV-induced lymphoproliferation; immunodeficiency-109 with Epstein-Barr virus (EBV)-induced lymphoproliferation; immunodeficiency 109 with lymphoproliferation
Parent terms: is a autosomal recessive disease; is a primary immunodeficiency disease
Evidence codes: IEA electronic annotation

Associated genes (1):
- tnfrsf9 (tumor necrosis factor receptor superfamily member 9): implicated via orthology, IEA based on TNFRSF9 (Hsa)
